# rhombomere 2 neural crest

Organism: Mus musculus
Source: Alliance of Genome Resources curated wild-type expression
Aspect: anatomical structure

Genes expressed here (3):
- Crabp1 (cellular retinoic acid binding protein I): (TS13, RNA in situ) PMID:1333403
- Nedd9 (neural precursor cell expressed, developmentally down-regulated gene 9): (TS13, RNA in situ) PMID:25120220
- Crabp2 (cellular retinoic acid binding protein II): (TS13, RNA in situ) PMID:1333403

Identifier: EMAPA:16296
Parent terms: is a rhombomere neural crest; part of rhombomere 2 neural fold
